SCAF4
Homo sapiens, miEAA, miRTarBase mature

microRNAs (17):
hsa-miR-369-3p, hsa-miR-25-3p, hsa-miR-5692b, hsa-miR-374c-5p, hsa-miR-655-3p, hsa-miR-744-5p, hsa-miR-6090, hsa-miR-374a-5p, hsa-miR-5692c, hsa-miR-16-5p, hsa-miR-185-3p, hsa-let-7b-5p, hsa-miR-17-3p, hsa-miR-6829-5p, hsa-miR-374b-5p, hsa-miR-331-3p, hsa-miR-4508
